Organism: Mus musculus
Source: Alliance of Genome Resources curated wild-type expression (part 8 of 11)
Aspect: anatomical structure
Further genes annotated only to more specific terms: 830

Genes expressed here, continued:
- Abcb8: (TS19, RNA in situ) PMID:16602821
- Cyp4v3: (TS23, RNA in situ) PMID:16602821; (TS28, RNA in situ) PMID:16602821; 1 more
- Cdkn1c: (TS19, RNA in situ) PMID:16602821; (TS28, RNA in situ) PMID:16602821; 2 more
- Paics: (TS22, RNA in situ) PMID:14681479
- Hdac3: (TS24, RT-PCR) PMID:34119632; (TS18, RT-PCR) PMID:34119632; 9 more
- Vegfa: (TS20, RT-PCR) PMID:26646502; (TS24, RT-PCR) PMID:26646502; 4 more
- Cds2 (CDP-diacylglycerol synthase 2): (TS23, RNA in situ) PMID:16602821; (TS28, RNA in situ) PMID:16602821; 1 more
- Bcl7a: (TS23, RNA in situ) PMID:21267068
- Foxd1: (TS19, RNA in situ) PMID:16602821; (TS21, RNA in situ) PMID:15618518; 2 more
- Diaph1: (TS22, RNA in situ) PMID:24781755; (TS20, RNA in situ) PMID:24781755
- Ppp1r16b: (TS28, RNA in situ) PMID:16602821; (TS23, RNA in situ) PMID:16602821
- Gpr63: (TS28, knock-in reporter) PMID:24194600
- Pgghg: (TS22, RNA in situ) PMID:14681479
- Rhbdl1 (rhomboid like 1): (TS23, RNA in situ) PMID:21267068
- Cacng5: (TS28, RNA in situ) PMID:16602821; (TS23, RNA in situ) PMID:16602821
- Pde6d: (TS22, RNA in situ) PMID:14681479
- Mbd3: (TS19, RNA in situ) PMID:16602821; (TS28, RNA in situ) PMID:16602821; 1 more
- Mageb16 (MAGE family member B16): (TS26, RT-PCR); (TS17, RT-PCR); 1 more
- Elmo3: (TS28, RNA in situ) PMID:16602821; (TS28, RNA in situ) PMID:31521773; 2 more
- Ranbp3: (TS27, RNA in situ) PMID:16033648
- Slc18a2: (TS21, RT-PCR) PMID:12915123; (TS21, RNA in situ) PMID:12915123; 6 more
- Tlr2: (TS19, RNA in situ) PMID:16602821; (TS28, RNA in situ) PMID:16602821; 1 more
- Ubxn2a: (TS28, knock-in reporter) PMID:24194600
- Arf3: (TS22, RNA in situ) PMID:14681479
- Alyref: (TS17, RNA in situ) PMID:20059953; (TS19, RNA in situ) PMID:20059953; 1 more
- Lhx2: (TS23, RNA in situ) PMID:37298722; (TS23, RNA in situ) PMID:16602821; 15 more
- Cntnap5a: (TS23, RNA in situ) PMID:18949514
- Myh11: (TS28, RT-PCR)
- Dtd1: (TS22, RNA in situ) PMID:14681479
- Ugp2: (TS22, RNA in situ) PMID:14681479
- Sgpl1: (TS22, RNA in situ) PMID:14681479; (TS20, immunohistochemistry) PMID:23041657; 2 more
- Nhs: (TS27, knock-in reporter) PMID:14564667; (TS20, knock-in reporter) PMID:14564667; 2 more
- Ca2: (TS22, RNA in situ) PMID:14681479
- Dazap1: (TS22, RNA in situ) PMID:14681479; (TS27, RNA in situ) PMID:16033648
- Trib1: (TS19, RNA in situ) PMID:16602821; (TS23, RNA in situ) PMID:16602821; 1 more
- Prex1: (TS22, western) PMID:15858067
- mt-Nd5: (TS28, RNA in situ) PMID:16602821; (TS19, RNA in situ) PMID:16602821; 1 more
- Ube2a: (TS28, knock-in reporter) PMID:24194600
- Cbx5: (TS28, RNA in situ) PMID:16602821; (TS22, RNA in situ) PMID:14681479; 2 more
- Arhgef15: (TS28, knock-in reporter) PMID:24194600
- Adnp: (TS23, RNA in situ) PMID:16602821; (TS28, RNA in situ) PMID:16602821; 1 more
- Dscam: (TS22, RNA in situ) PMID:12051741; (TS20, RNA in situ) PMID:12051741; 1 more
- Scaf4: (TS22, RNA in situ) PMID:12466854; (TS22, RNA in situ) PMID:14681479
- Atp5f1b: (TS23, RNA in situ) PMID:16602821; (TS22, RNA in situ) PMID:14681479; 2 more
- Bbc3: (TS28, RNA in situ) PMID:16602821; (TS19, RNA in situ) PMID:16602821
- Shtn1: (TS23, RNA in situ) PMID:21267068
- Cldn14: (TS22, RNA in situ) PMID:12466854
- Hoxa2: (TS22, RNA in situ) PMID:14681479
- Smad6: (TS23, RNA in situ) PMID:16602821; (TS19, RNA in situ) PMID:16602821; 1 more
- Pcdh19: (TS17, RNA in situ) PMID:16682261
- Clpb: (TS19, RNA in situ) PMID:20059953
- Bad: (TS28, RT-PCR)
- Pla2g15: (TS22, RNA in situ) PMID:14681479
- Acta1: (TS28, RT-PCR)
- Medag: (TS19, RNA in situ) PMID:16602821; (TS23, RNA in situ) PMID:16602821; 1 more
- Lypd2: (TS19, RNA in situ) PMID:16602821
- Nek7: (TS28, knock-in reporter) PMID:24194600; (TS22, RNA in situ) PMID:14681479
- Ralgapb: (TS28, RNA in situ) PMID:16602821; (TS23, RNA in situ) PMID:16602821; 1 more
- Smc2: (TS22, RNA in situ) PMID:14681479; (TS28, RT-PCR)
- Tgfb2: (TS22, immunohistochemistry) PMID:1955457; (TS28, RNA in situ) PMID:16602821; 2 more
- Aspm (abnormal spindle microtubule assembly): (TS19, RNA in situ) PMID:16602821; (TS28, RNA in situ) PMID:16602821; 1 more
- Chrna4: (TS22, RNA in situ) PMID:14681479
- Atp6v0c: (TS28, RNA in situ) PMID:16602821; (TS19, RNA in situ) PMID:16602821; 3 more
- Kiz: (TS28, RNA in situ) PMID:16602821; (TS19, RNA in situ) PMID:16602821; 1 more
- Mbd5: (TS23, knock-in reporter) PMID:25001218
- Cnih2: (TS22, RNA in situ) PMID:14681479; (TS28, knock-in reporter) PMID:24194600
- Dppa1 (developmental pluripotency associated 1): (TS28, RNA in situ) PMID:16602821; (TS19, RNA in situ) PMID:16602821; 1 more
- Rarg: (TS24, immunohistochemistry) PMID:8174226; (TS22, immunohistochemistry) PMID:8174226; 1 more
- Slc19a1 (solute carrier family 19 (folate transporter), member 1): (TS22, RNA in situ) PMID:12466854; (TS22, RNA in situ) PMID:14681479
- Hgsnat: (TS19, RNA in situ) PMID:16602821; (TS23, RNA in situ) PMID:16602821; 1 more
- Mir29c: (TS28, northern) PMID:15845075; (TS27, northern) PMID:15845075
- Sfxn5: (TS28, knock-in reporter) PMID:24194600
- Jun: (TS22, RNA in situ) PMID:14681479; (TS19, RNA in situ) PMID:20059953; 3 more
- Cacng2: (TS28, knock-in reporter) PMID:24194600
- Pqbp1: (TS23, immunohistochemistry) PMID:16190883; (TS26, immunohistochemistry) PMID:16190883
- Preb: (TS21, RNA in situ) PMID:15618518; (TS27, RNA in situ) PMID:15618518
- Ran: (TS21, RNA in situ) PMID:11900983
- Dnajb1: (TS19, RNA in situ) PMID:16602821; (TS28, RNA in situ) PMID:16602821; 1 more
- Camkk2: (TS23, RNA in situ) PMID:21267068; (TS19, RNA in situ) PMID:16602821
- Twf1: (TS22, RNA in situ) PMID:14681479
- Fbxw2: (TS28, RNA in situ) PMID:16602821; (TS19, RNA in situ) PMID:16602821; 1 more
- Agpat3: (TS22, RNA in situ) PMID:14681479
- Cr1l: (TS28, knock-in reporter) PMID:24194600; (TS28, RT-PCR)
- Cln5: (TS23, RNA in situ) PMID:16602821; (TS28, RNA in situ) PMID:16602821; 1 more
- Ldhc: (TS22, RNA in situ) PMID:14681479
- Dars2: (TS22, RNA in situ) PMID:14681479
- Cux2: (TS27, RNA in situ) PMID:15618518; (TS21, RNA in situ) PMID:15618518
- Glce: (TS28, RNA in situ) PMID:16602821; (TS23, RNA in situ) PMID:16602821; 1 more
- Arhgap5: (TS23, RNA in situ) PMID:16602821; (TS22, RNA in situ) PMID:14681479; 2 more
- Kpna2: (TS28, RT-PCR); (TS22, RNA in situ) PMID:14681479
- Tox: (TS28, knock-in reporter) PMID:24194600; (TS23, RNA in situ) PMID:21267068; 2 more
- Dusp9: (TS22, RNA in situ) PMID:14681479
- Epha7: (TS17, RNA in situ) PMID:8541219; (TS23, RNA in situ) PMID:16602821; 6 more
- Lrfn2: (TS19, RNA in situ) PMID:16602821; (TS23, RNA in situ) PMID:16602821; 3 more
- Flywch1: (TS23, RNA in situ) PMID:21267068
- Tle5: (TS22, RNA in situ) PMID:14681479; (TS17, RNA in situ) PMID:20059953; 1 more
- Rbm4b: (TS27, RNA in situ) PMID:16033648; (TS28, knock-in reporter) PMID:24194600
- Atf6b: (TS22, RNA in situ) PMID:14681479; (TS21, RNA in situ) PMID:15618518; 1 more
- Tgs1: (TS27, RNA in situ) PMID:16033648
- Shfl: (TS28, knock-in reporter) PMID:24194600
- Rabggtb: (TS19, RNA in situ) PMID:7544156
- Srebf1: (TS22, RNA in situ) PMID:14681479; (TS21, RNA in situ) PMID:15618518; 1 more
- Entpd6: (TS22, RNA in situ) PMID:14681479
- Lypd1: (TS23, RNA in situ) PMID:21267068
- C130073F10Rik: (TS23, RNA in situ) PMID:21267068
- Crabp1: (TS22, RNA in situ) PMID:14681479; (TS20, RNA in situ) PMID:1333403; 2 more
- Dusp18: (TS19, RNA in situ) PMID:16602821; (TS28, RNA in situ) PMID:16602821; 1 more
- Gna12: (TS19, RNA in situ) PMID:16602821; (TS28, RNA in situ) PMID:16602821; 1 more
- Ehmt1: (TS22, RNA in situ) PMID:14681479
- Rbl2: (TS28, knock-in reporter) PMID:24194600
- Pten: (TS19, RNA in situ) PMID:16602821; (TS23, RNA in situ) PMID:16602821; 2 more
- Dgkg: (TS28, RNA in situ) PMID:16602821; (TS19, RNA in situ) PMID:16602821; 2 more
- Spock3: (TS28, RNA in situ) PMID:16602821; (TS19, RNA in situ) PMID:16602821; 1 more
- Dmp1: (TS28, knock-in reporter) PMID:24194600
- Rpsa: (TS28, RT-PCR)
- Cyren: (TS28, knock-in reporter) PMID:24194600
- Hc: (TS17, RNA in situ) PMID:23420882
- Bax: (TS23, RNA in situ) PMID:16602821; (TS28, RNA in situ) PMID:16602821; 2 more
- Ica1: (TS28, knock-in reporter) PMID:24194600
- Enox1: (TS28, knock-in reporter) PMID:24194600
- Kirrel3: (TS24, RNA in situ) PMID:16874800
- Sart3: (TS27, RNA in situ) PMID:16033648
- Cp: (TS19, RNA in situ) PMID:16602821; (TS28, knock-in reporter) PMID:24194600; 3 more
- Pla2g5: (TS22, RNA in situ) PMID:14681479
- Ska2: (TS28, knock-in reporter) PMID:24194600
- Phf21a: (TS21, RNA in situ) PMID:15618518
- Sulf1: (TS19, RNA in situ) PMID:16602821
- Prkd1 (protein kinase D1): (TS22, RNA in situ) PMID:16377259; (TS28, RT-PCR); 1 more
- Gucy1a1: (TS22, RNA in situ) PMID:14681479
- Prrx1: (TS22, RNA in situ) PMID:14681479; (TS21, RNA in situ) PMID:15618518
- Necab2: (TS17, RNA in situ) PMID:11641222
- B4galt3: (TS22, RNA in situ) PMID:14681479
- Cybrd1: (TS19, RNA in situ) PMID:16602821; (TS28, RNA in situ) PMID:16602821; 1 more
- Mid2: (TS22, RNA in situ) PMID:14681479
- Fam120b: (TS28, knock-in reporter) PMID:24194600
- Celf5: (TS27, RNA in situ) PMID:16033648
- Barhl1: (TS19, RNA in situ) PMID:10814725; (TS19, RNA in situ) PMID:16307728; 8 more
- Foxm1 (forkhead box M1): (TS23, RNA in situ) PMID:16602821; (TS28, RNA in situ) PMID:16602821; 3 more
- Gdf1: (TS17, RNA in situ) PMID:11071769
- Tppp (tubulin polymerization promoting protein): (TS28, knock-in reporter) PMID:24194600
- Agtpbp1: (TS28, RNA in situ) PMID:16602821; (TS19, RNA in situ) PMID:16602821; 1 more
- Dgkq: (TS28, knock-in reporter) PMID:24194600; (TS19, RNA in situ) PMID:16602821; 3 more
- Ppox: (TS28, RT-PCR); (TS22, RNA in situ) PMID:14681479
- Popdc3: (TS28, knock-in reporter) PMID:24194600
- Arl6: (TS20, RNA in situ) PMID:27170093
- Plcd3 (phospholipase C, delta 3): (TS22, RNA in situ) PMID:14681479
- Thap6: (TS19, RNA in situ) PMID:16602821; (TS23, RNA in situ) PMID:16602821; 1 more
- Celf2: (TS28, RNA in situ) PMID:16602821; (TS27, RNA in situ) PMID:16033648; 2 more
- Kif15: (TS22, RNA in situ) PMID:14681479
- Gpr156: (TS28, knock-in reporter) PMID:24194600
- Maoa: (TS19, RNA in situ) PMID:16602821; (TS28, RNA in situ) PMID:16602821; 2 more
- Tial1: (TS27, RNA in situ) PMID:16033648
- Zic1: (TS17, RNA in situ) PMID:20059953; (TS23, RNA in situ) PMID:16602821; 3 more
- Zfp516: (TS22, RNA in situ) PMID:14681479
- Lrba: (TS19, RNA in situ) PMID:19482073
- Thbd (thrombomodulin): (TS28, knock-in reporter) PMID:24194600; (TS17, immunohistochemistry) PMID:2162790
- Prkcq: (TS28, RT-PCR); (TS28, knock-in reporter) PMID:24194600
- Echs1: (TS22, RNA in situ) PMID:14681479
- Atg4d: (TS28, RNA in situ) PMID:16602821; (TS23, RNA in situ) PMID:16602821; 1 more
- Selenop: (TS17, RNA in situ) PMID:18956332; (TS19, RNA in situ) PMID:18956332; 1 more
- Slc7a14: (TS19, RNA in situ) PMID:16602821; (TS23, RNA in situ) PMID:16602821; 1 more
- Fkbp3: (TS22, RNA in situ) PMID:14681479; (TS17, RT-PCR) PMID:15908283; 2 more
- Ei24: (TS28, RT-PCR)
- Bcl10: (TS23, RNA in situ) PMID:16602821; (TS28, RNA in situ) PMID:16602821; 1 more
- Sars1 (seryl-tRNA synthetase 1): (TS28, knock-in reporter) PMID:24194600
- Hoxd3: (TS21, RNA in situ) PMID:15618518; (TS28, RT-PCR)
- Daam1: (TS22, RNA in situ) PMID:15533824; (TS20, RNA in situ) PMID:15533824
- Slc30a3 (solute carrier family 30 (zinc transporter), member 3): (TS23, RNA in situ) PMID:21267068
- Ms4a1: (TS23, RNA in situ) PMID:16602821; (TS28, RT-PCR); 2 more
- Tecr: (TS22, RNA in situ) PMID:14681479
- Sumf1: (TS28, knock-in reporter) PMID:24194600
- Cxadr: (TS27, RNA in situ) PMID:10814828; (TS22, RNA in situ) PMID:12466854
- Bloc1s2: (TS28, knock-in reporter) PMID:24194600
- Gata6: (TS23, RNA in situ) PMID:16602821; (TS28, RNA in situ) PMID:16602821; 1 more
- Tor1b: (TS27, western) PMID:16458269; (TS28, western) PMID:16458269; 3 more
- Grin2a (glutamate receptor, ionotropic, NMDA2A (epsilon 1)): (TS28, RT-PCR); (TS28, RNA in situ) PMID:16602821; 2 more
- Dip2b: (TS19, RNA in situ) PMID:16602821; (TS23, RNA in situ) PMID:16602821; 1 more
- Ak2: (TS28, RT-PCR); (TS22, RNA in situ) PMID:14681479
- Naip5: (TS28, RNA in situ) PMID:16602821; (TS19, RNA in situ) PMID:16602821; 1 more
- Mest: (TS20, RNA in situ) PMID:28958789; (TS22, RNA in situ) PMID:28958789; 1 more
- Tead2: (TS21, RNA in situ) PMID:15618518; (TS27, RNA in situ) PMID:15618518
- Polr2e: (TS22, RNA in situ) PMID:14681479
- Phf2: (TS22, RNA in situ) PMID:14681479
- Cst3: (TS28, RNA in situ) PMID:16602821; (TS23, RNA in situ) PMID:16602821; 1 more
- Mdp1: (TS28, knock-in reporter) PMID:24194600
- Gnb1l: (TS28, RT-PCR) PMID:14614146
- Pbx3: (TS20, RNA in situ) PMID:16434237; (TS27, RNA in situ) PMID:15618518; 5 more
- Lmx1b (LIM homeobox transcription factor 1 beta): (TS22, RNA in situ) PMID:14681479; (TS27, RNA in situ) PMID:15618518; 6 more
- Ptcd1: (TS27, RNA in situ) PMID:16033648
- Nod1: (TS23, RNA in situ) PMID:10329646
- Actr10: (TS22, RNA in situ) PMID:14681479
- Pkm: (TS22, RNA in situ) PMID:14681479; (TS22, RNA in situ) PMID:17626619
- Crls1: (TS22, RNA in situ) PMID:14681479
- Fmr1: (TS28, RNA in situ) PMID:16602821; (TS23, RNA in situ) PMID:16602821; 2 more
- Cacna1a: (TS28, northern) PMID:9060410
- Adrb2: (TS23, RNA in situ) PMID:16602821; (TS28, RNA in situ) PMID:16602821; 1 more
- Irs1: (TS28, RT-PCR)
- Aplp1 (amyloid beta precursor like protein 1): (TS19, RNA in situ) PMID:16602821; (TS28, RNA in situ) PMID:16602821; 1 more
- Ntsr1: (TS19, RNA in situ) PMID:16602821; (TS28, RNA in situ) PMID:16602821; 1 more
- Carm1: (TS17, RNA in situ) PMID:19598128; (TS17, RNA in situ) PMID:20059953; 5 more
- Kmt2d: (TS22, RNA in situ) PMID:14681479
- Gli2: (TS23, RNA in situ) PMID:16602821; (TS20, RNA in situ) PMID:21093585; 6 more
- Trit1: (TS28, knock-in reporter) PMID:24194600; (TS22, RNA in situ) PMID:14681479
- Kcna1: (TS17, RNA in situ) PMID:9671659; (TS28, knock-in reporter) PMID:24194600; 1 more
- Dlx6: (TS19, RNA in situ) PMID:16602821; (TS23, RNA in situ) PMID:16602821
- Yars1: (TS22, RNA in situ) PMID:14681479
- Chkb: (TS22, RNA in situ) PMID:14681479
- Lhx8: (TS21, RNA in situ) PMID:15618518; (TS19, RT-PCR) PMID:21541283
- Fzd1: (TS19, RNA in situ) PMID:18364260; (TS19, RNA in situ) PMID:35831952; 5 more
- Foxa2: (TS21, immunohistochemistry) PMID:15567715; (TS19, immunohistochemistry) PMID:19825428; 22 more
- Foxp4: (TS21, RNA in situ) PMID:15618518; (TS19, RNA in situ) PMID:16602821; 4 more
- Pea15a (proliferation and apoptosis adaptor protein 15A): (TS28, western) PMID:7861130
- Tph2: (TS19, RNA in situ) PMID:16602821; (TS28, RNA in situ) PMID:16602821; 3 more
- Adcy1: (TS23, RNA in situ) PMID:15844169; (TS22, RNA in situ) PMID:14681479
- Scly (selenocysteine lyase): (TS22, RNA in situ) PMID:14681479
- Slc6a4: (TS28, RNA in situ) PMID:16602821; (TS28, RT-PCR) PMID:17408864; 3 more
- Itga3: (TS28, RNA in situ) PMID:16602821; (TS22, RNA in situ) PMID:14681479; 2 more
- Mafb: (TS27, RNA in situ) PMID:15618518; (TS22, RNA in situ) PMID:14681479; 2 more
- Rab34: (TS28, knock-in reporter) PMID:24194600
- Polr3f: (TS22, RNA in situ) PMID:14681479
- Ppcdc: (TS22, RNA in situ) PMID:14681479
- Bbs4: (TS28, knock-in reporter) PMID:24194600; (TS23, RNA in situ) PMID:16602821; 1 more
- Gpr183: (TS28, RNA in situ) PMID:16602821; (TS19, RNA in situ) PMID:16602821; 1 more
- Slc25a14: (TS23, RNA in situ) PMID:21267068
- Pla2g4e: (TS22, RNA in situ) PMID:14681479
- Pip4k2c: (TS28, knock-in reporter) PMID:24194600
- Cthrc1: (TS22, RNA in situ) PMID:16678498; (TS28, RT-PCR) PMID:23056600; 1 more
- Adissp: (TS28, knock-in reporter) PMID:24194600
- Rere: (TS21, RNA in situ) PMID:15618518; (TS27, RNA in situ) PMID:15618518
- Myo5a: (TS28, RNA in situ) PMID:16602821; (TS19, RNA in situ) PMID:16602821; 1 more
- Fubp1: (TS27, RNA in situ) PMID:16033648; (TS19, RNA in situ) PMID:16602821; 3 more
- Notch4: (TS28, RNA in situ) PMID:16602821; (TS19, RNA in situ) PMID:16602821; 2 more
- Psmc1: (TS28, RT-PCR)
- Etv5: (TS19, RNA in situ) PMID:21172336; (TS19, RNA in situ) PMID:16602821; 6 more
- Sat1: (TS22, RNA in situ) PMID:14681479
- Suclg2: (TS22, RNA in situ) PMID:17626619; (TS22, RNA in situ) PMID:14681479
- Zcchc4: (TS27, RNA in situ) PMID:16033648
- Slc61a1: (TS22, immunohistochemistry) PMID:27272503
- Fuca1: (TS22, RNA in situ) PMID:14681479
- Ssb: (TS27, RNA in situ) PMID:16033648
- Ipo8: (TS19, RNA in situ) PMID:16602821; (TS28, knock-in reporter) PMID:24194600; 2 more
- Ube2ql1: (TS23, RNA in situ) PMID:21267068
- Neo1: (TS21, RNA in situ) PMID:9441666; (TS22, immunohistochemistry) PMID:17604699; 3 more
- Ercc6l: (TS17, RNA in situ) PMID:15917148
- Gbp2: (TS22, RNA in situ) PMID:14681479
- Iars2: (TS22, RNA in situ) PMID:14681479
- Eps8: (TS23, RNA in situ) PMID:16602821; (TS20, RNA in situ) PMID:7566980; 2 more
- Csnk2a2: (TS22, RNA in situ) PMID:14681479
- Bmp2: (TS17, RNA in situ) PMID:19393343; (TS28, RNA in situ) PMID:16602821
- Tacc1: (TS22, immunohistochemistry) PMID:16496324
- Wnt7b: (TS21, RNA in situ) PMID:29852132; (TS19, RNA in situ) PMID:18364260; 3 more
- Septin7: (TS22, RNA in situ) PMID:14681479
- Smpd4: (TS22, RNA in situ) PMID:14681479; (TS23, RNA in situ) PMID:21267068
- Prdx5: (TS27, RNA in situ) PMID:15618518
- Cacng7: (TS28, RNA in situ) PMID:16602821; (TS19, RNA in situ) PMID:16602821; 1 more
- Dnajc2: (TS28, RT-PCR)
- Gsto2: (TS22, RNA in situ) PMID:14681479
- Cdo1: (TS22, RNA in situ) PMID:14681479
- Mlc1: (TS28, knock-in reporter) PMID:24194600
- Auts2: (TS22, RNA in situ) PMID:14681479
- Zik1: (TS21, RNA in situ) PMID:15618518
- Elk3: (TS22, RNA in situ) PMID:14681479
- Hacl1: (TS23, RNA in situ) PMID:16602821; (TS28, knock-in reporter) PMID:24194600; 2 more
- Foxo4: (TS23, RNA in situ) PMID:16602821; (TS28, RNA in situ) PMID:16602821; 2 more
- Ccdc39: (TS28, knock-in reporter) PMID:24194600
- Dmtf1: (TS28, RNA in situ) PMID:16602821; (TS23, RNA in situ) PMID:16602821; 1 more
- Bpifa2 (BPI fold containing family A, member 2): (TS28, RNA in situ) PMID:16602821; (TS23, RNA in situ) PMID:16602821; 1 more
- Dclk1: (TS19, RNA in situ) PMID:16602821; (TS28, RNA in situ) PMID:16602821; 3 more
- Dok1: (TS19, RNA in situ) PMID:16602821; (TS28, RNA in situ) PMID:16602821; 1 more
- Zfp398: (TS17, RNA in situ) PMID:20059953
- Cd55: (TS28, RT-PCR)
- Polr3k: (TS22, RNA in situ) PMID:14681479
- Xlr3a: (TS28, RT-PCR) PMID:15908953; (TS22, RT-PCR) PMID:15908953; 2 more
- Akap6: (TS28, RNA in situ) PMID:16602821; (TS19, RNA in situ) PMID:16602821; 1 more
- Prim1: (TS22, RNA in situ) PMID:14681479
- Smarca4: (TS23, RNA in situ) PMID:21267068; (TS22, RNA in situ) PMID:14681479; 1 more
- Cnot6l: (TS28, western) PMID:21741365
- Mid1: (TS20, RNA in situ) PMID:20181585; (TS27, RNA in situ) PMID:15618518; 5 more
- Ctps1: (TS22, RNA in situ) PMID:14681479
- Cck: (TS28, RNA in situ) PMID:37298722; (TS28, RNA in situ) PMID:16602821; 8 more
- Bnip3: (TS19, RNA in situ) PMID:16602821; (TS28, RNA in situ) PMID:16602821; 1 more
- Nrbp2: (TS17, RNA in situ) PMID:18619852
- Grn: (TS28, knock-in reporter) PMID:20737593; (TS28, immunohistochemistry) PMID:20737593
- Lpar1: (TS28, knock-in reporter) PMID:24194600; (TS28, RT-PCR); 3 more
- Hmx3: (TS21, RNA in situ) PMID:15618518; (TS27, RNA in situ) PMID:15618518; 1 more
- Irgm1: (TS28, RT-PCR)
- Efnb2: (TS28, RNA in situ) PMID:16602821; (TS19, RNA in situ) PMID:16602821; 1 more
- Bbx: (TS27, RNA in situ) PMID:15618518; (TS21, RNA in situ) PMID:15618518
- Drd4: (TS28, RT-PCR); (TS23, RNA in situ) PMID:16602821; 3 more
- Ca1: (TS22, RNA in situ) PMID:14681479
- Pitx3: (TS28, RT-PCR) PMID:16641236; (TS26, knock-in reporter) PMID:40169558; 30 more
- Sox4os: (TS19, RNA in situ) PMID:26802803; (TS21, RNA in situ) PMID:26802803
- Fgfbp1: (TS24, immunohistochemistry) PMID:11819092
- Pkd2: (TS23, RNA in situ) PMID:16602821; (TS19, RNA in situ) PMID:10781953; 2 more
- Dpysl3: (TS22, RNA in situ) PMID:14681479; (TS23, RNA in situ) PMID:21267068
- Tpgs2: (TS28, knock-in reporter) PMID:24194600
- Fmo3: (TS28, RNA in situ) PMID:16602821; (TS19, RNA in situ) PMID:16602821; 1 more
- Stat3: (TS28, RT-PCR); (TS21, RNA in situ) PMID:15618518; 1 more
- Prkar1b: (TS23, RNA in situ) PMID:16602821; (TS22, RNA in situ) PMID:14681479; 3 more
- Tmco6: (TS28, knock-in reporter) PMID:24194600
- Pde1b: (TS22, RNA in situ) PMID:14681479
- Il2rg: (TS28, RT-PCR)
- Dcun1d1: (TS17, RT-PCR) PMID:10777668
- Ptpn18: (TS28, RT-PCR)
- Slit2 (slit guidance ligand 2): (TS22, RNA in situ) PMID:14681479; (TS21, RNA in situ) PMID:32561725; 4 more
- Mir370: (TS17, RNA in situ) PMID:23399934; (TS19, RNA in situ) PMID:23399934
- Pknox1: (TS21, RNA in situ) PMID:15618518; (TS22, RNA in situ) PMID:12466854
- Smoc2: (TS28, knock-in reporter) PMID:24194600
- Stra6: (TS19, RNA in situ) PMID:16602821; (TS28, RNA in situ) PMID:16602821; 1 more
- Dnajc30: (TS28, knock-in reporter) PMID:24194600
- Nbea: (TS19, RNA in situ) PMID:19482073
- Nhlh2: (TS21, RNA in situ) PMID:15618518; (TS27, RNA in situ) PMID:15618518; 3 more
- Pank4: (TS22, RNA in situ) PMID:14681479
- Clu: (TS28, RNA in situ) PMID:16602821; (TS23, RNA in situ) PMID:16602821; 1 more
- Spi1: (TS22, RNA in situ) PMID:14681479
- Dip2a: (TS17, RNA in situ) PMID:12137943
- Eif2b4: (TS23, RNA in situ) PMID:16602821; (TS28, knock-in reporter) PMID:24194600; 2 more
- Ca15: (TS22, RNA in situ) PMID:14681479
- Mapkbp1 (mitogen-activated protein kinase binding protein 1): (TS22, RNA in situ) PMID:14681479; (TS28, RNA in situ) PMID:16602821; 2 more
- Tnfrsf17: (TS20, RT-PCR) PMID:28911883; (TS22, RT-PCR) PMID:28911883; 5 more
- Adcy9: (TS22, RNA in situ) PMID:14681479
- Plk4: (TS28, RT-PCR)
- Memo1 (mediator of cell motility 1): (TS22, RNA in situ) PMID:14681479; (TS22, RNA in situ) PMID:12466854
- Fubp3: (TS22, RNA in situ) PMID:14681479
- Gsx1: (TS28, RT-PCR); (TS21, RNA in situ) PMID:8589431; 5 more
- Coxfa4: (TS22, RNA in situ) PMID:14681479
- Kcnip3 (Kv channel interacting protein 3, calsenilin): (TS28, RT-PCR) PMID:16112838
- Nfil3: (TS28, RNA in situ) PMID:16602821; (TS28, knock-in reporter) PMID:24194600; 3 more
- Sirt1 (sirtuin 1): (TS23, RNA in situ) PMID:16602821; (TS19, RNA in situ) PMID:16602821; 1 more
- Rrm2b: (TS22, RNA in situ) PMID:14681479
- Kpna4: (TS22, RNA in situ) PMID:14681479
- Ndufs4: (TS22, RNA in situ) PMID:14681479
- Bltp1: (TS28, knock-in reporter) PMID:24194600
- Nfe2l1: (TS27, RNA in situ) PMID:15618518
- Nectin3 (nectin cell adhesion molecule 3): (TS23, RNA in situ) PMID:16602821; (TS19, RNA in situ) PMID:16602821; 1 more
- Cpne5 (copine V): (TS20, RNA in situ) PMID:18614158; (TS20, immunohistochemistry) PMID:18614158; 1 more
- Hapln1 (hyaluronan and proteoglycan link protein 1): (TS28, knock-in reporter) PMID:24194600
- S1pr3: (TS28, RNA in situ) PMID:16602821; (TS23, RNA in situ) PMID:16602821; 2 more
- Tsc22d1: (TS19, RNA in situ) PMID:20059953; (TS22, RNA in situ) PMID:14681479
- Ptgs1: (TS22, RNA in situ) PMID:14681479
- Bin1 (bridging integrator 1): (TS19, RNA in situ) PMID:16602821; (TS23, RNA in situ) PMID:16602821; 1 more
- Gbe1: (TS22, RNA in situ) PMID:14681479
- Rgs8: (TS23, RNA in situ) PMID:16602821; (TS28, RNA in situ) PMID:16602821; 1 more
- Wnt8a (WNT family member 8A): (TS22, RNA in situ) PMID:14681479; (TS17, RNA in situ) PMID:35831952
- Apod: (TS28, RNA in situ) PMID:16602821; (TS19, RNA in situ) PMID:16602821; 4 more
- Atp6ap1: (TS22, RNA in situ) PMID:14681479
- Lrrc4: (TS19, RNA in situ) PMID:16602821; (TS28, RNA in situ) PMID:16602821; 1 more
- Ccl12: (TS28, RNA in situ) PMID:16602821; (TS23, RNA in situ) PMID:16602821; 1 more
- Pdgfra: (TS21, RNA in situ) PMID:1322269; (TS22, RNA in situ) PMID:14681479
- Zfp870 (zinc finger protein 870): (TS23, RNA in situ) PMID:21267068
- Abca1: (TS22, RNA in situ) PMID:14681479
- Stat5b: (TS28, RT-PCR)
- Asf1a: (TS28, knock-in reporter) PMID:24194600
- Slc23a3: (TS28, RT-PCR)
- Trim13: (TS27, RNA in situ) PMID:15618518
- Rgmb: (TS17, RNA in situ) PMID:14678836; (TS24, RNA in situ) PMID:23457482
- Ppp6c: (TS28, RNA in situ) PMID:16602821; (TS19, RNA in situ) PMID:16602821; 1 more
- Gle1: (TS27, RNA in situ) PMID:16033648
- Aco2: (TS23, RNA in situ) PMID:16602821; (TS19, RNA in situ) PMID:16602821; 3 more
- Elmo2 (engulfment and cell motility 2): (TS23, RNA in situ) PMID:16602821; (TS19, RNA in situ) PMID:16602821; 2 more
- Wsb1: (TS22, RNA in situ) PMID:23106268
- Rprm: (TS19, RNA in situ) PMID:37298722; (TS23, RNA in situ) PMID:29636669
- Ptgis: (TS22, RNA in situ) PMID:14681479
- Pou3f2: (TS17, RNA in situ) PMID:15618518; (TS17, RNA in situ) PMID:8543156; 2 more
- Prrt2: (TS27, RT-PCR) PMID:32891704; (TS28, RT-PCR) PMID:32891704
- Tacc2: (TS27, RNA in situ) PMID:15618518; (TS21, RNA in situ) PMID:15618518
- Sorcs3: (TS26, RNA in situ) PMID:24715575; (TS22, RNA in situ) PMID:24715575; 1 more
- Sema5a: (TS28, RNA in situ) PMID:16602821; (TS22, RNA in situ) PMID:14681479; 2 more
- Esrra (estrogen related receptor, alpha): (TS21, RNA in situ) PMID:15618518; (TS21, RNA in situ) PMID:9256346; 1 more
- Sod1: (TS17, RNA in situ) PMID:17786570; (TS23, RNA in situ) PMID:16602821; 5 more
- Onecut3: (TS23, RNA in situ) PMID:21267068; (TS22, RNA in situ) PMID:14681479
- Abracl: (TS22, RNA in situ) PMID:14681479
- Bcat2: (TS22, RNA in situ) PMID:14681479
- Cpsf7: (TS27, RNA in situ) PMID:16033648
- Ctf1: (TS23, immunohistochemistry) PMID:8625793
- Id3: (TS17, RNA in situ) PMID:21172336; (TS17, RNA in situ) PMID:20059953; 5 more
- Vcan: (TS21, immunohistochemistry) PMID:26385570; (TS28, RNA in situ) PMID:16602821; 3 more
- Sf3a3: (TS27, RNA in situ) PMID:16033648
- P2rx5: (TS19, immunohistochemistry) PMID:23271560
- B3gat1: (TS22, RNA in situ) PMID:14681479
- Hs6st2: (TS20, RT-PCR) PMID:12460940; (TS22, RT-PCR) PMID:12460940
- Tmem109: (TS23, RNA in situ) PMID:16602821; (TS28, RNA in situ) PMID:16602821; 1 more
- Entpd3: (TS22, RNA in situ) PMID:14681479
- Pitpnm1: (TS28, RNA in situ) PMID:16602821; (TS23, RNA in situ) PMID:16602821
- Kras: (TS28, RT-PCR)
- Bub1: (TS22, RNA in situ) PMID:14681479
- Maob: (TS28, RNA in situ) PMID:16602821; (TS23, RNA in situ) PMID:16602821; 1 more
- Sh3rf1: (TS21, RNA in situ) PMID:15618518
- S1pr4 (sphingosine-1-phosphate receptor 4): (TS23, RNA in situ) PMID:16602821; (TS28, RNA in situ) PMID:16602821; 1 more
- Grb2: (TS28, RT-PCR)
- Ppm1l (protein phosphatase 1 (formerly 2C)-like): (TS19, knock-in reporter) PMID:27680501; (TS17, knock-in reporter) PMID:27680501
- Nexmif: (TS20, RNA in situ) PMID:19524067
- Itga4: (TS22, RNA in situ) PMID:14681479; (TS28, RT-PCR)
- Numbl: (TS28, RNA in situ) PMID:16602821; (TS23, RNA in situ) PMID:16602821; 1 more
- Zbtb35: (TS17, RNA in situ) PMID:12163020
- Inpp1: (TS22, RNA in situ) PMID:14681479
- Rbm12: (TS27, RNA in situ) PMID:16033648
- Map4k3: (TS22, RNA in situ) PMID:14681479
- Drd3: (TS19, RNA in situ) PMID:16602821; (TS28, RT-PCR); 3 more
- Folr1 (folate receptor alpha): (TS22, RNA in situ) PMID:14681479
- Tubb4a: (TS28, knock-in reporter) PMID:24194600; (TS22, RNA in situ) PMID:14681479; 1 more
- Ddx3x: (TS22, RNA in situ) PMID:14681479; (TS28, RT-PCR)
- Nr6a1: (TS21, RNA in situ) PMID:15618518
- B130002B16Rik (Riken cDNA B130002B16 gene): (TS19, RNA in situ) PMID:23515577
- Wnt11: (TS22, RNA in situ) PMID:14681479; (TS28, knock-in reporter) PMID:24194600; 4 more
- Csnk1g3: (TS23, RNA in situ) PMID:16602821; (TS19, RNA in situ) PMID:16602821; 1 more
- Mea1: (TS28, RT-PCR)
- Ermp1: (TS28, knock-in reporter) PMID:24194600
- Hsd17b11: (TS28, knock-in reporter) PMID:24194600
- Prdm8: (TS23, RNA in situ) PMID:21267068
- Dnmt3l: (TS22, RNA in situ) PMID:14681479
- Lpl: (TS22, RNA in situ) PMID:14681479
- Rasa1: (TS28, knock-in reporter) PMID:24194600
- Dbx2: (TS19, RNA in situ) PMID:8798145
- Zcchc13: (TS27, RNA in situ) PMID:16033648
- Abcb9 (ATP-binding cassette, sub-family B member 9): (TS22, RNA in situ) PMID:14681479
- Rab18: (TS19, RNA in situ) PMID:16602821; (TS28, RNA in situ) PMID:16602821; 1 more
- Bmp3: (TS28, RNA in situ) PMID:16602821; (TS23, RNA in situ) PMID:16602821
- Dars1: (TS22, RNA in situ) PMID:14681479
- Pofut3: (TS19, RNA in situ) PMID:16602821; (TS23, RNA in situ) PMID:16602821; 1 more
- Psmb1: (TS23, RNA in situ) PMID:21267068; (TS23, RNA in situ) PMID:16602821; 2 more
- Cnpy3: (TS23, RNA in situ) PMID:21267068
- Igfbp5: (TS19, RNA in situ) PMID:16602821; (TS23, RNA in situ) PMID:16602821; 1 more
- Jmjd7: (TS22, RNA in situ) PMID:14681479
- Lrrn1: (TS17, RNA in situ) PMID:18848646
- Psme1: (TS28, knock-in reporter) PMID:24194600
- Nckipsd: (TS19, RNA in situ) PMID:16602821; (TS23, RNA in situ) PMID:16602821; 1 more
- Srgap3: (TS19, RNA in situ) PMID:16602821; (TS23, RNA in situ) PMID:18343202; 3 more
- Ankrd54: (TS28, RNA in situ) PMID:16602821; (TS23, RNA in situ) PMID:16602821; 1 more
- Cdca4 (cell division cycle associated 4): (TS19, RNA in situ) PMID:16546331; (TS17, RNA in situ) PMID:16546331
- Bcl11b: (TS23, RNA in situ) PMID:16602821; (TS19, RNA in situ) PMID:16602821; 3 more
- Hsd3b9: (TS22, RNA in situ) PMID:14681479
- Ly6k: (TS19, RNA in situ) PMID:16602821; (TS23, RNA in situ) PMID:16602821; 1 more
- Med15: (TS28, RT-PCR) PMID:14614146
- Zmiz2: (TS28, knock-in reporter) PMID:24194600; (TS23, RNA in situ) PMID:21267068; 1 more
- Fbxl16: (TS20, RNA in situ) PMID:17603280; (TS19, RNA in situ) PMID:17603280
- Sorl1 (sortilin-related receptor, LDLR class A repeats-containing): (TS20, RNA in situ) PMID:9510025; (TS22, RNA in situ) PMID:9510025
- Fxn: (TS24, RNA in situ) PMID:9331900; (TS22, RNA in situ) PMID:9241270
- Kcnab2: (TS28, RNA in situ) PMID:16602821; (TS19, RNA in situ) PMID:16602821; 2 more
- Dpysl2: (TS28, RNA in situ) PMID:16602821; (TS19, RNA in situ) PMID:16602821; 2 more
- Lrrc8a: (TS28, knock-in reporter) PMID:24194600
- Sostdc1: (TS28, knock-in reporter) PMID:24194600; (TS23, RNA in situ) PMID:16602821; 2 more

Structure: midbrain
Identifier: EMAPA:16974
Parent terms: part of brain
Child terms with annotated genes: midbrain floor plate (119); midbrain lateral wall (1414); mesencephalic vesicle (17); midbrain roof plate (1799); midbrain meninges (140); cerebral aqueduct (24); midbrain tegmentum (1555); periaqueductal grey (44); midbrain reticular formation (2); midbrain vascular element (9); substantia nigra (122); ventral tegmental area (54); cerebral peduncle (8); mesomere (46)
